Organism: Mus musculus
Source: singleCellBase
Tissue: Tonsil

Markers, PMID 29967419 (3):
- Fcgr3 (Fc receptor, IgG, low affinity III)
- HLA-DR
- Itgax (integrin alpha X)

Markers, PMID 29967419 (8):
FCGR3A., C1qb, Lgmn, Ctsb, Marco, Apoe, Cd163, Cd14

Markers, PMID 29967419 (8):
- Apoe (apolipoprotein E)
- C1qb (complement component 1, q subcomponent, beta polypeptide)
- Cd14 (CD14 antigen)
- Cd163 (CD163 antigen)
- Ctsb (cathepsin B)
- FCGR3A.
- Lgmn (legumain)
- Marco (macrophage receptor with collagenous structure)

Cell type: Macrophages, Tonsil
Subtypes: Macrophage genes
Papers: Human in vivo-generated monocyte-derived dendritic cells and macrophages cross-present antigens through a vacuolar pathway
